DEPHOSTATIN
Homo sapiens, DGIdb

Targets (25):
- ALDH1A1 (aldehyde dehydrogenase 1 family member A1): DTC
- ALOX15 (arachidonate 15-lipoxygenase): DTC
- APEX1 (apurinic/apyrimidinic endodeoxyribonuclease 1): DTC
- ATXN2 (ataxin 2): DTC
- BLM (BLM RecQ like helicase): DTC
- BRCA1 (BRCA1 DNA repair associated): DTC
- CBFB (core-binding factor subunit beta): DTC
- CBX1 (chromobox 1): DTC
- EHMT2 (euchromatic histone lysine methyltransferase 2): DTC
- FEN1 (flap structure-specific endonuclease 1): DTC
- HIF1A (hypoxia inducible factor 1 subunit alpha): DTC
- HPGD (15-hydroxyprostaglandin dehydrogenase): DTC
- HSD17B10 (hydroxysteroid 17-beta dehydrogenase 10): DTC
- KDM4A (lysine demethylase 4A): DTC
- MAPT (microtubule associated protein tau): DTC
- MPHOSPH8 (M-phase phosphoprotein 8): DTC
- POLB (DNA polymerase beta): DTC
- POLH (DNA polymerase eta): DTC
- POLI (DNA polymerase iota): DTC
- RECQL (RecQ like helicase): DTC
- RGS4 (regulator of G protein signaling 4): DTC
- RUNX1 (RUNX family transcription factor 1): DTC
- THRB (thyroid hormone receptor beta): DTC
- USP2 (ubiquitin specific peptidase 2): DTC
- VDR (vitamin D receptor): DTC
